# positive regulation of tyrosine phosphorylation of STAT protein (GO:0042531)

Organism: Homo sapiens
Source: miEAA, GO Annotations indirect mature

microRNAs (618):
hsa-miR-5587-5p, hsa-miR-204-5p, hsa-miR-18b-5p, hsa-miR-4441, hsa-miR-3928-3p, hsa-miR-519d-3p, hsa-miR-4328, hsa-miR-3666, hsa-miR-3616-5p, hsa-miR-548ah-3p, hsa-miR-34a-5p, hsa-miR-4668-5p, hsa-miR-29a-3p, hsa-miR-372-3p, hsa-miR-942-3p, hsa-miR-4501, hsa-miR-2052, hsa-miR-335-3p, hsa-miR-6737-5p, hsa-miR-1972, hsa-miR-1271-5p, hsa-miR-5695, hsa-miR-4738-3p, hsa-miR-9-5p, hsa-miR-296-3p,
hsa-miR-6794-3p, hsa-miR-5694, hsa-miR-509-5p, hsa-miR-1305, hsa-miR-6875-5p, hsa-miR-646, hsa-let-7e-5p, hsa-miR-145-5p, hsa-miR-622, hsa-miR-892a, hsa-miR-106b-5p, hsa-miR-486-3p, hsa-miR-374b-5p, hsa-miR-548b-5p, hsa-miR-211-3p, hsa-miR-1266-5p, hsa-miR-4678, hsa-miR-6838-5p, hsa-miR-4524a-5p, hsa-miR-6793-5p, hsa-miR-218-5p, hsa-miR-432-5p, hsa-miR-5684, hsa-miR-624-3p, hsa-miR-542-3p,
hsa-miR-3689c, hsa-miR-17-5p, hsa-miR-6745, hsa-miR-548j-3p, hsa-miR-6778-3p, hsa-miR-93-5p, hsa-miR-10b-3p, hsa-miR-409-3p, hsa-miR-3929, hsa-miR-548ae-5p, hsa-miR-7151-3p, hsa-miR-24-3p, hsa-miR-8485, hsa-miR-3655, hsa-miR-187-5p, hsa-miR-4720-3p, hsa-miR-377-3p, hsa-miR-106a-5p, hsa-miR-497-5p, hsa-miR-4483, hsa-miR-6880-5p, hsa-miR-6771-3p, hsa-miR-130a-3p, hsa-miR-4279, hsa-miR-1288-5p,
hsa-miR-6808-5p, hsa-miR-129-5p, hsa-miR-4500, hsa-miR-219a-1-3p, hsa-miR-539-5p, hsa-miR-4650-5p, hsa-miR-1303, hsa-miR-766-3p, hsa-miR-4766-3p, hsa-miR-155-5p, hsa-miR-32-3p, hsa-miR-548ap-5p, hsa-miR-6769a-3p, hsa-miR-4729, hsa-miR-4649-3p, hsa-miR-4726-5p, hsa-miR-147a, hsa-miR-206, hsa-miR-520h, hsa-miR-548aq-3p, hsa-miR-342-3p, hsa-miR-1273h-5p, hsa-miR-6766-5p, hsa-miR-6890-3p, hsa-miR-4716-3p,
hsa-miR-625-5p, hsa-miR-224-5p, hsa-miR-548as-3p, hsa-miR-10a-5p, hsa-miR-6742-3p, hsa-miR-214-3p, hsa-miR-193b-3p, hsa-miR-6796-3p, hsa-miR-7852-3p, hsa-miR-3197, hsa-miR-103b, hsa-miR-1304-3p, hsa-miR-92a-3p, hsa-miR-1277-5p, hsa-miR-488-5p, hsa-miR-608, hsa-miR-133a-3p, hsa-miR-7977, hsa-miR-374b-3p, hsa-miR-222-3p, hsa-miR-146b-5p, hsa-miR-27a-3p, hsa-miR-3689d, hsa-miR-6769a-5p, hsa-miR-205-3p,
hsa-miR-199b-5p, hsa-miR-598-5p, hsa-miR-149-3p, hsa-miR-5692a, hsa-miR-1307-3p, hsa-miR-7150, hsa-miR-30d-3p, hsa-miR-6739-3p, hsa-miR-6748-5p, hsa-miR-5706, hsa-miR-30e-3p, hsa-miR-4473, hsa-miR-1207-5p, hsa-miR-4301, hsa-miR-30c-2-3p, hsa-miR-5193, hsa-miR-185-5p, hsa-miR-4705, hsa-miR-6741-3p, hsa-miR-590-3p, hsa-miR-520e-3p, hsa-miR-297, hsa-miR-6743-5p, hsa-miR-107, hsa-miR-548av-5p,
hsa-miR-4728-5p, hsa-miR-1-5p, hsa-miR-718, hsa-miR-20b-5p, hsa-miR-3180-5p, hsa-miR-1184, hsa-miR-223-3p, hsa-miR-1252-3p, hsa-miR-7-1-3p, hsa-miR-6805-5p, hsa-miR-548ay-5p, hsa-miR-526b-3p, hsa-miR-3689b-3p, hsa-miR-4763-3p, hsa-miR-6883-5p, hsa-miR-520a-3p, hsa-miR-5698, hsa-miR-92b-3p, hsa-miR-4722-5p, hsa-miR-6511a-5p, hsa-miR-143-3p, hsa-miR-100-5p, hsa-miR-765, hsa-miR-454-3p, hsa-miR-429,
hsa-miR-548am-5p, hsa-miR-6807-5p, hsa-miR-6511a-3p, hsa-miR-451b, hsa-miR-4688, hsa-miR-410-3p, hsa-miR-8054, hsa-miR-148b-3p, hsa-miR-363-3p, hsa-miR-155-3p, hsa-miR-6871-3p, hsa-miR-373-3p, hsa-miR-5011-5p, hsa-miR-6749-3p, hsa-miR-3662, hsa-miR-4497, hsa-miR-548v, hsa-miR-4252, hsa-miR-4775, hsa-miR-221-3p, hsa-miR-551b-5p, hsa-miR-330-5p, hsa-miR-202-3p, hsa-miR-4651, hsa-miR-223-5p,
hsa-miR-4757-5p, hsa-miR-15b-5p, hsa-miR-4801, hsa-miR-22-3p, hsa-miR-4257, hsa-miR-193a-3p, hsa-miR-330-3p, hsa-miR-6790-3p, hsa-miR-136-5p, hsa-miR-197-3p, hsa-miR-20b-3p, hsa-miR-548ab, hsa-miR-4662a-3p, hsa-miR-4645-5p, hsa-miR-7106-5p, hsa-miR-6722-3p, hsa-miR-301b-3p, hsa-miR-548l, hsa-miR-520g-3p, hsa-miR-545-3p, hsa-miR-615-3p, hsa-miR-4722-3p, hsa-miR-28-5p, hsa-miR-4286, hsa-miR-6884-5p,
hsa-miR-3135b, hsa-miR-367-3p, hsa-miR-30b-3p, hsa-miR-519d-5p, hsa-miR-484, hsa-miR-4782-5p, hsa-miR-302e, hsa-miR-6793-3p, hsa-miR-652-5p, hsa-miR-548ae-3p, hsa-miR-6747-5p, hsa-miR-99a-5p, hsa-miR-6506-5p, hsa-miR-548y, hsa-miR-4638-5p, hsa-miR-191-3p, hsa-miR-3118, hsa-miR-4470, hsa-miR-4270, hsa-miR-7847-3p, hsa-miR-8064, hsa-miR-130b-5p, hsa-miR-142-3p, hsa-miR-150-5p, hsa-miR-96-5p,
hsa-miR-190b-5p, hsa-miR-128-3p, hsa-miR-425-5p, hsa-miR-548as-5p, hsa-miR-3922-5p, hsa-miR-6867-5p, hsa-miR-548aq-5p, hsa-miR-4793-5p, hsa-miR-511-3p, hsa-miR-3122, hsa-miR-6873-3p, hsa-miR-125a-5p, hsa-miR-486-5p, hsa-miR-4504, hsa-miR-548j-5p, hsa-miR-5197-5p, hsa-miR-6820-3p, hsa-miR-653-5p, hsa-miR-346, hsa-miR-516b-5p, hsa-miR-182-5p, hsa-miR-4735-5p, hsa-miR-190a-5p, hsa-miR-6847-3p, hsa-miR-140-5p,
hsa-miR-4295, hsa-miR-548h-5p, hsa-miR-568, hsa-miR-548w, hsa-miR-4323, hsa-miR-503-3p, hsa-miR-6720-5p, hsa-miR-6754-5p, hsa-miR-23a-3p, hsa-miR-640, hsa-miR-8068, hsa-miR-6727-3p, hsa-miR-361-5p, hsa-miR-5693, hsa-miR-6764-5p, hsa-miR-455-3p, hsa-miR-1537-3p, hsa-miR-1915-3p, hsa-miR-186-5p, hsa-miR-7156-3p, hsa-miR-524-5p, hsa-miR-3156-3p, hsa-miR-5100, hsa-miR-6893-5p, hsa-miR-6516-5p,
hsa-miR-199a-5p, hsa-miR-4524b-3p, hsa-miR-3163, hsa-let-7d-5p, hsa-miR-302a-5p, hsa-miR-449b-3p, hsa-miR-6736-3p, hsa-miR-519e-5p, hsa-miR-7159-5p, hsa-miR-6765-5p, hsa-miR-574-5p, hsa-miR-296-5p, hsa-miR-548a-5p, hsa-miR-520f-3p, hsa-miR-452-5p, hsa-miR-181c-3p, hsa-miR-6499-3p, hsa-miR-5699-5p, hsa-miR-603, hsa-miR-4701-3p, hsa-miR-6854-5p, hsa-miR-466, hsa-miR-365a-3p, hsa-miR-520d-3p, hsa-miR-495-3p,
hsa-miR-4455, hsa-miR-532-3p, hsa-miR-548aj-3p, hsa-miR-3926, hsa-miR-152-3p, hsa-miR-6875-3p, hsa-miR-4795-3p, hsa-miR-98-5p, hsa-miR-3942-5p, hsa-miR-6873-5p, hsa-miR-122-5p, hsa-miR-1290, hsa-miR-141-5p, hsa-miR-548ak, hsa-miR-181a-5p, hsa-miR-548at-3p, hsa-miR-302b-3p, hsa-miR-4731-3p, hsa-miR-124-3p, hsa-miR-661, hsa-miR-6785-5p, hsa-miR-4478, hsa-miR-510-3p, hsa-miR-34b-3p, hsa-miR-5010-3p,
hsa-miR-573, hsa-let-7g-3p, hsa-miR-363-5p, hsa-miR-378a-3p, hsa-miR-5589-5p, hsa-miR-4643, hsa-miR-186-3p, hsa-miR-6500-3p, hsa-miR-25-3p, hsa-miR-221-5p, hsa-miR-1292-3p, hsa-miR-6849-3p, hsa-miR-424-5p, hsa-miR-6512-3p, hsa-miR-16-1-3p, hsa-miR-126-3p, hsa-miR-6086, hsa-miR-200c-3p, hsa-miR-4789-3p, hsa-miR-576-5p, hsa-miR-4272, hsa-miR-6776-5p, hsa-miR-3924, hsa-miR-4418, hsa-miR-4804-3p,
hsa-miR-548i, hsa-miR-378a-5p, hsa-miR-3934-5p, hsa-miR-548k, hsa-miR-454-5p, hsa-miR-6870-3p, hsa-let-7g-5p, hsa-miR-200b-3p, hsa-miR-5589-3p, hsa-miR-4731-5p, hsa-miR-1909-3p, hsa-miR-2467-3p, hsa-miR-143-5p, hsa-miR-1293, hsa-miR-9-3p, hsa-miR-3943, hsa-miR-381-5p, hsa-miR-125b-5p, hsa-miR-30c-1-3p, hsa-miR-302c-3p, hsa-miR-4291, hsa-miR-548ay-3p, hsa-miR-4695-3p, hsa-miR-320a-3p, hsa-miR-564,
hsa-miR-149-5p, hsa-miR-7111-3p, hsa-miR-4518, hsa-miR-570-3p, hsa-miR-192-5p, hsa-miR-4736, hsa-miR-6733-3p, hsa-miR-509-3-5p, hsa-miR-548d-5p, hsa-miR-764, hsa-miR-203a-3p, hsa-miR-4777-3p, hsa-miR-450a-1-3p, hsa-miR-4278, hsa-miR-4795-5p, hsa-miR-1262, hsa-miR-6756-5p, hsa-miR-4490, hsa-miR-4719, hsa-miR-3941, hsa-miR-630, hsa-miR-2355-3p, hsa-miR-4529-5p, hsa-miR-4284, hsa-miR-6074,
hsa-miR-1228-3p, hsa-miR-190a-3p, hsa-miR-891a-3p, hsa-miR-6809-3p, hsa-miR-6508-3p, hsa-miR-5682, hsa-miR-19a-3p, hsa-miR-6073, hsa-miR-374a-5p, hsa-miR-7160-5p, hsa-miR-101-5p, hsa-miR-4664-5p, hsa-miR-520b-3p, hsa-miR-383-5p, hsa-miR-34c-5p, hsa-miR-6833-3p, hsa-let-7c-5p, hsa-miR-4789-5p, hsa-let-7a-5p, hsa-miR-4768-5p, hsa-miR-4263, hsa-miR-4330, hsa-miR-6780a-3p, hsa-miR-125a-3p, hsa-miR-4740-3p,
hsa-miR-766-5p, hsa-miR-5692c, hsa-miR-549a-3p, hsa-miR-3913-5p, hsa-miR-302d-3p, hsa-miR-567, hsa-miR-1827, hsa-miR-4778-5p, hsa-miR-134-5p, hsa-miR-548bb-5p, hsa-miR-3675-3p, hsa-miR-503-5p, hsa-miR-665, hsa-miR-670-5p, hsa-miR-3137, hsa-miR-362-3p, hsa-miR-6851-5p, hsa-miR-504-5p, hsa-miR-6881-3p, hsa-miR-6744-3p, hsa-miR-331-5p, hsa-miR-1910-3p, hsa-miR-3614-5p, hsa-miR-216a-5p, hsa-miR-6509-5p,
hsa-miR-423-3p, hsa-miR-4673, hsa-miR-548s, hsa-miR-95-5p, hsa-miR-6747-3p, hsa-miR-504-3p, hsa-miR-20a-5p, hsa-miR-3148, hsa-miR-4639-3p, hsa-miR-302a-3p, hsa-miR-6732-3p, hsa-miR-4438, hsa-miR-6780a-5p, hsa-miR-6812-5p, hsa-miR-4454, hsa-miR-4305, hsa-miR-4726-3p, hsa-let-7f-5p, hsa-miR-4753-3p, hsa-miR-4703-5p, hsa-miR-1306-5p, hsa-miR-520c-3p, hsa-miR-6779-5p, hsa-miR-421, hsa-miR-181c-5p,
hsa-miR-660-3p, hsa-let-7c-3p, hsa-miR-126-5p, hsa-miR-887-5p, hsa-miR-26a-5p, hsa-miR-515-5p, hsa-miR-4774-5p, hsa-miR-3689a-3p, hsa-miR-299-5p, hsa-miR-10a-3p, hsa-miR-548au-5p, hsa-miR-3126-5p, hsa-miR-6514-3p, hsa-miR-7156-5p, hsa-miR-6081, hsa-miR-1-3p, hsa-miR-5582-3p, hsa-miR-6818-5p, hsa-miR-26b-5p, hsa-miR-29c-3p, hsa-miR-4764-5p, hsa-miR-199a-3p, hsa-miR-624-5p, hsa-miR-548am-3p, hsa-miR-1247-3p,
hsa-miR-6819-5p, hsa-miR-6840-3p, hsa-miR-619-5p, hsa-miR-548p, hsa-miR-187-3p, hsa-miR-6788-5p, hsa-miR-4524b-5p, hsa-miR-32-5p, hsa-miR-3164, hsa-miR-6134, hsa-miR-5688, hsa-miR-340-5p, hsa-miR-3652, hsa-miR-5680, hsa-miR-299-3p, hsa-miR-6787-3p, hsa-miR-6769b-5p, hsa-miR-375-3p, hsa-let-7i-5p, hsa-miR-21-5p, hsa-miR-4708-3p, hsa-miR-3619-3p, hsa-miR-4458, hsa-miR-3614-3p, hsa-miR-4650-3p,
hsa-miR-101-3p, hsa-miR-3177-5p, hsa-miR-6513-5p, hsa-miR-7155-5p, hsa-miR-6794-5p, hsa-miR-6811-3p, hsa-miR-628-5p, hsa-miR-342-5p, hsa-miR-377-5p, hsa-miR-4661-5p, hsa-miR-195-5p, hsa-miR-483-3p, hsa-miR-7-2-3p, hsa-miR-485-5p, hsa-miR-3646, hsa-miR-4711-3p, hsa-miR-548c-5p, hsa-miR-559, hsa-miR-214-5p, hsa-miR-548ar-5p, hsa-miR-148a-3p, hsa-miR-548x-3p, hsa-miR-940, hsa-miR-6504-3p, hsa-miR-135a-5p,
hsa-miR-676-3p, hsa-miR-3908, hsa-miR-505-3p, hsa-miR-6732-5p, hsa-miR-335-5p, hsa-miR-548o-5p, hsa-miR-215-5p, hsa-miR-29b-3p, hsa-miR-4430, hsa-miR-6853-5p, hsa-miR-369-3p, hsa-miR-4640-5p, hsa-miR-6507-3p, hsa-miR-6799-5p, hsa-miR-517-5p, hsa-miR-510-5p, hsa-miR-15a-5p, hsa-miR-329-3p, hsa-miR-548c-3p, hsa-miR-30a-3p, hsa-miR-6845-3p, hsa-miR-130b-3p, hsa-miR-6821-3p, hsa-let-7b-5p, hsa-miR-1277-3p,
hsa-miR-5692b, hsa-miR-3065-5p, hsa-miR-5089-5p, hsa-miR-301a-3p, hsa-miR-6511b-3p, hsa-miR-205-5p, hsa-miR-548ad-5p, hsa-miR-146a-5p, hsa-miR-8063, hsa-miR-137-3p, hsa-miR-890, hsa-miR-6736-5p, hsa-miR-16-5p, hsa-miR-512-3p, hsa-miR-451a, hsa-miR-936, hsa-miR-4273, hsa-miR-6759-5p
